# Roifman syndrome

Organism: Homo sapiens
Source: Enrichr library Rare Diseases AutoRIF ARCHS4 Predictions
Set type: genes associated with a disease
Resource: https://amp.pharm.mssm.edu/geneshot/

Genes (200):
ABCA7, AC013264.1, ADAR, ADCY7, ADGRE2, ADGRE5, AKNA, AOAH, AP5B1, APBB1IP, APOL6, ARAP1, ARHGAP25, ARHGAP27, ARHGAP30, ARHGAP4, ARHGAP45, ARHGEF1, ARHGEF2, ARRB2, ATP2A3, BCL3, CARMIL2, CCDC88B, CCDC88C,
CD4, CD48, CD53, CDC42SE1, CFLAR, CHST11, CIITA, CMTR1, CORO1A, CSF2RB, CSK, CTSS, CYBA, CYTH1, CYTH4, DENND1C, DENND3, DENND4B, DHX58, DNM2, DOCK10, DOCK2, DOCK8, DTX3L, EFHD2,
EHBP1L1, ELF4, EML3, ETS1, FBRS, FERMT3, FGD2, FMNL1, FNBP1, GAK, GBP2, GMIP, GNAI2, GPSM3, GRK2, GRK6, GVINP1, HCK, HCLS1, HELZ2, HLA-A, HLA-B, HLA-E, IGF2R, IKZF1,
IL10RA, IL17RA, IL4R, INPP5D, IRF1, IRF5, IRF7, ITGAL, ITGAX, KDM2A, KHNYN, KLF13, LAPTM5, LCP1, LCP2, LGALS9, LILRB1, LILRB2, LRCH4, LSP1, LY75, LYN, MAN2B1, MAPKAPK2, MBNL1,
MCL1, MGAT1, MLLT6, MOB3A, MPEG1, MSN, MX1, MX2, MYO1G, MYO9B, NADK, NBEAL2, NCF1, NCF2, NCKAP1L, NFKB1, NFKB2, NLRC5, NOD2, NRROS, NUP210, OAS2, OAS3, OGFR, PARP10,
PARP12, PARP14, PARVG, PIK3AP1, PIK3CD, PIK3CG, PIK3R5, PLCB2, PPP1R18, PPP6R1, PRKCD, PRMT2IP, PSD4, PTK2B, PTPN6, PTPRC, PTPRJ, RAPGEF1, RASAL3, RASSF5, RELB, RELT, RHOG, RIN3, RNF213,
RP11-488L18.4, RPS6KA1, RUNX3, SAMD9, SASH3, SBNO2, SH3BP1, SIPA1, SMAP2, SPN, SRRM2, SSH2, STAT5A, STAT5B, STAT6, STK4, STX11, STXBP2, SUN2, SYK, TAP1, TBC1D2B, TCIRG1, TEP1, TFEB,
TGFB1, THEMIS2, TLN1, TLR8, TMC6, TMC8, TNFRSF14, TNFRSF1B, TNIP1, TRAF1, TRANK1, TRAPPC10, TRIM22, TRIM25, TYK2, TYMP, UBA7, UNC13D, UNC93B1, VASP, VAV1, WAS, WDFY4, WIPF1, ZNFX1
